Gene list: FOXA1 (part 3 of 4)
Species: Homo sapiens
Database: Harmonizome dataset ENCODE Transcription Factor Targets
Description: forkhead box A1. This gene encodes a member of the forkhead class of DNA-binding proteins. These hepatocyte nuclear factors are transcriptional activators for liver-specific transcripts such as albumin and transthyretin, and they also interact with chromatin. Similar family members in mice have roles in the regulation of metabolism and in the differentiation of the pancreas and liver. [provided by RefSeq, Jul 2008] (NCBI Entrez Gene Database, 3169)
Link: http://www.ncbi.nlm.nih.gov/gene/3169
Set type: transcription factor
Association: target gene-transcription factor associations by binding of transcription factor near transcription start site of gene
Measurement: transcription factor DNA-binding by ChIP-seq

Genes, continued:
MIR1915HG, MIR193A, MIR198, MIR19A, MIR203A, MIR203B, MIR205, MIR205HG, MIR20A, MIR21, MIR210, MIR210HG, MIR2110, MIR2116, MIR2117, MIR2276, MIR2277, MIR2278, MIR22HG, MIR2392, MIR23AHG, MIR24-2, MIR26A1, MIR26B, MIR27A,
MIR2861, MIR300, MIR301A, MIR30A, MIR30B, MIR30C1, MIR30C2, MIR3124, MIR3131, MIR3134, MIR3142, MIR3143, MIR3147, MIR3148, MIR3150B, MIR3170, MIR3175, MIR3178, MIR3179-1, MIR3179-2, MIR3179-3, MIR3180-1, MIR3180-2, MIR3180-3, MIR3180-4,
MIR3180-5, MIR3184, MIR3188, MIR3189, MIR3190, MIR3191, MIR3193, MIR3194, MIR320A, MIR320C1, MIR330, MIR33B, MIR345, MIR34C, MIR3605, MIR3610, MIR3613, MIR3615, MIR3618, MIR3621, MIR3622A, MIR3622B, MIR3648-1, MIR3649, MIR3650,
MIR3651, MIR3652, MIR3653, MIR3654, MIR3655, MIR3656, MIR365A, MIR365B, MIR3661, MIR3675, MIR3677, MIR3678, MIR3679, MIR3682, MIR3684, MIR3687-1, MIR3692, MIR375, MIR376A1, MIR376A2, MIR376B, MIR376C, MIR3912, MIR3913-1, MIR3913-2,
MIR3917, MIR3924, MIR3926-1, MIR3926-2, MIR3928, MIR3936, MIR3936HG, MIR3939, MIR3960, MIR3973, MIR3978, MIR423, MIR425, MIR4252, MIR4256, MIR4258, MIR4269, MIR4270, MIR4277, MIR4279, MIR4281, MIR4282, MIR4296, MIR4299, MIR4311,
MIR4313, MIR4317, MIR4320, MIR4321, MIR4423, MIR4426, MIR4429, MIR4434, MIR4437, MIR4442, MIR4443, MIR4446, MIR4449, MIR4456, MIR4461, MIR4466, MIR4469, MIR4470, MIR4471, MIR4472-2, MIR4484, MIR4485, MIR4492, MIR449A, MIR449B,
MIR449C, MIR4500HG, MIR4505, MIR4515, MIR4516, MIR4519, MIR4521, MIR4522, MIR4523, MIR4530, MIR4531, MIR4536-1, MIR454, MIR4634, MIR4637, MIR4638, MIR4646, MIR4648, MIR4651, MIR4654, MIR4658, MIR4664, MIR4665, MIR4672, MIR4673,
MIR4674, MIR4687, MIR4692, MIR4698, MIR4703, MIR4708, MIR4709, MIR4712, MIR4713, MIR4716, MIR4718, MIR4721, MIR4725, MIR4727, MIR4729, MIR4733, MIR4734, MIR4736, MIR4737, MIR4738, MIR4749, MIR4754, MIR4756, MIR4761, MIR4762,
MIR4767, MIR4775, MIR4779, MIR4781, MIR4784, MIR4787, MIR4790, MIR4792, MIR4795, MIR4796, MIR4797, MIR4804, MIR483, MIR484, MIR492, MIR519A1, MIR522, MIR548AD, MIR548G, MIR548H2, MIR548H4, MIR548J, MIR548W, MIR549A, MIR554,
MIR563, MIR564, MIR572, MIR573, MIR574, MIR581, MIR583, MIR589, MIR596, MIR600, MIR608, MIR612, MIR617, MIR623, MIR624, MIR628, MIR629, MIR632, MIR635, MIR636, MIR638, MIR639, MIR641, MIR645, MIR646HG,
MIR654, MIR658, MIR661, MIR663A, MIR663B, MIR7-3, MIR7-3HG, MIR760, MIR762, MIR770, MIR9-2, MIR9-2HG, MIR92B, MIR933, MIR936, MIR99AHG, MIRLET7A1, MIRLET7D, MIRLET7F1, MIRLET7I, MIS18A, MIS18BP1, MISO1, MISP, MITF,
MIX23, MIXL1, MKKS, MKLN1, MKNK2, MKRN1, MKRN2, MKS1, MKX, MLEC, MLF1, MLF2, MLH1, MLLT10, MLLT11, MLLT3, MLLT6, MLPH, MLST8, MLX, MLXIP, MLXIPL, MLYCD, MMAA, MMAB,
MMACHC, MMADHC, MMD, MMP10, MMP11, MMP15, MMP16, MMP17, MMP2, MMP20, MMP25, MMP28, MMRN2, MMS19, MMS22L, MMUT, MNAT1, MNS1, MNT, MNX1, MOB2, MOB3A, MOB3C, MOB4, MOCS2,
MOCS3, MOGAT1, MOGAT2, MOGAT3, MOGS, MOK, MON1B, MORC2, MORC3, MORF4L1, MORN1, MORN4, MORN5, MOSMO, MOSPD1, MPC2, MPDU1, MPHOSPH10, MPHOSPH6, MPLKIP, MPND, MPP2, MPP7, MPRIP, MPST,
MPV17L2, MPZL2, MPZL3, MRE11, MREG, MRFAP1, MRFAP1L1, MRGBP, MRGPRF, MRGPRX3, MRI1, MRM3, MROH6, MROH8, MRPL1, MRPL10, MRPL11, MRPL12, MRPL15, MRPL16, MRPL17, MRPL18, MRPL19, MRPL2, MRPL20,
MRPL21, MRPL22, MRPL23, MRPL23-AS1, MRPL24, MRPL27, MRPL28, MRPL3, MRPL30, MRPL32, MRPL33, MRPL34, MRPL36, MRPL37, MRPL38, MRPL39, MRPL4, MRPL40, MRPL41, MRPL42, MRPL43, MRPL44, MRPL45, MRPL45P2, MRPL46,
MRPL47, MRPL48, MRPL49, MRPL50, MRPL53, MRPL55, MRPL58, MRPL9, MRPS10, MRPS11, MRPS14, MRPS15, MRPS16, MRPS17, MRPS18A, MRPS18C, MRPS2, MRPS21, MRPS22, MRPS23, MRPS24, MRPS26, MRPS27, MRPS28, MRPS30,
MRPS31, MRPS33, MRPS34, MRPS35, MRPS5, MRPS6, MRPS7, MRRF, MRS2, MRTFB, MS4A15, MS4A2, MS4A7, MS4A8, MSANTD2, MSANTD3, MSANTD3-TMEFF1, MSANTD4, MSH2, MSH6, MSI2, MSL1, MSL2, MSMO1, MSRB1,
MSS51, MST1, MST1L, MST1P2, MST1R, MSTO1, MSTO2P, MSX2, MT1B, MT1E, MT1F, MT2A, MTA2, MTA3, MTAP, MTARC1, MTARC2, MTCH1, MTCH2, MTDH, MTERF1, MTERF3, MTERF4, MTF2, MTFR1,
MTFR2, MTG1, MTG2, MTHFD1, MTHFD2, MTHFD2L, MTHFR, MTHFS, MTIF2, MTIF3, MTMR1, MTMR10, MTMR11, MTMR12, MTMR14, MTMR2, MTMR4, MTMR6, MTMR9, MTNAP1, MTNR1A, MTOR, MTPAP, MTPN, MTR,
MTREX, MTRF1, MTRF1L, MTRFR, MTRNR2L1, MTRNR2L10, MTRNR2L2, MTRNR2L3, MTRNR2L6, MTRNR2L8, MTSS2, MTURN, MTUS1, MTVR2, MTX1, MTX2, MUC1, MUC5B, MUC7, MUCL3, MUM1, MUS81, MUSK, MUTYH, MVD,
MVK, MX2, MXD1, MXD3, MXD4, MXI1, MXRA5, MXRA8, MYADM, MYB, MYBBP1A, MYBL1, MYBL2, MYC, MYCBP2, MYCBPAP, MYCL, MYCNOS, MYD88, MYDGF, MYG1, MYH10, MYH9, MYL12A, MYL12B,
MYL2, MYL5, MYL6, MYL6B, MYLIP, MYLK-AS1, MYLK3, MYLK4, MYMK, MYNN, MYO10, MYO18A, MYO19, MYO1B, MYO1C, MYO1D, MYO1E, MYO1H, MYO6, MYO9A, MYO9B, MYOC, MYOF, MYOM1, MYORG,
MYOZ3, MYPN, MYRF-AS1, MYRIP, MYSM1, MYZAP, MZB1, MZF1, MZT1, MZT2A, MZT2B, N4BP1, N4BP2, N4BP2L1, N4BP2L2, N4BP3, NAA15, NAA16, NAA20, NAA25, NAA30, NAA35, NAA38, NAA40, NAA50,
NAA80, NAALAD2, NAALADL2, NAB1, NAB2, NABP1, NABP2, NACA, NACA2, NACC1, NACC2, NADK, NADK2, NADSYN1, NAF1, NAGK, NAGLU, NAGPA, NAIF1, NAIP, NALF2, NAMPT, NANOS1, NANP, NANS,
NAP1L1, NAP1L4, NAPA, NAPB, NAPEPLD, NAPG, NARF, NARS2, NAT1, NAT10, NAT8, NAT8B, NAT9, NATD1, NAXD, NBAS, NBEA, NBEAL1, NBN, NBPF1, NBPF10, NBPF11, NBPF15, NBPF7P, NBPF9,
NBR1, NBR2, NCAM2, NCAPD3, NCAPG, NCAPG2, NCAPH, NCBP1, NCBP2, NCBP3, NCDN, NCEH1, NCF2, NCK1, NCK2, NCKAP1, NCKAP5, NCKAP5L, NCOA2, NCOA3, NCOA4, NCOA5, NCOA6, NCOA7, NCOR1,
NCOR2, NCR3LG1, NCSTN, NDC1, NDC80, NDE1, NDEL1, NDFIP1, NDFIP2, NDOR1, NDP, NDRG1, NDRG2, NDST2, NDST3, NDST4, NDUFA10, NDUFA11, NDUFA12, NDUFA13, NDUFA2, NDUFA5, NDUFA6, NDUFA7, NDUFA8,
NDUFAB1, NDUFAF1, NDUFAF2, NDUFAF3, NDUFAF4, NDUFAF5, NDUFAF6, NDUFAF7, NDUFAF8, NDUFB1, NDUFB10, NDUFB3, NDUFB5, NDUFB6, NDUFB8, NDUFB9, NDUFC1, NDUFC2, NDUFC2-KCTD14, NDUFS1, NDUFS3, NDUFS4, NDUFS6, NDUFS7, NDUFS8,
NDUFV1, NDUFV2, NDUFV3, NEAT1, NEB, NEBL, NECAB3, NECTIN1, NECTIN2, NECTIN3, NECTIN3-AS1, NECTIN4, NEDD1, NEDD4, NEDD4L, NEFH, NEGR1, NEK11, NEK2, NEK3, NEK4, NEK6, NEK7, NEK8, NEK9,
NELFB, NEMF, NEMP1, NEMP2, NEO1, NET1, NEU1, NEURL2, NEUROD4, NF1, NFAT5, NFATC2, NFATC3, NFATC4, NFE2L1, NFE2L2, NFIA, NFIB, NFIL3, NFKB1, NFKB2, NFKBIA, NFKBIB, NFKBIE, NFKBIL1,
NFRKB, NFX1, NFXL1, NFYB, NFYC, NGEF, NGLY1, NGRN, NHEG1, NHEJ1, NHERF1, NHERF2, NHLRC1, NHLRC2, NHLRC3, NHP2, NHSL1, NHSL1-AS1, NHSL3, NIBAN1, NIBAN2, NIBAN3, NID1, NIF3L1, NINJ1,
NINL, NIP7, NIPA2, NIPAL1, NIPAL2, NIPAL3, NIPBL, NIPSNAP1, NIPSNAP2, NIPSNAP3A, NIPSNAP3B, NIT1, NIT2, NKAIN2, NKAP, NKAPP1, NKD1, NKD2, NKIRAS1, NKIRAS2, NKPD1, NKRF, NKTR, NKX2-2, NKX3-2,
NLE1, NLGN1, NLK, NLRC4, NLRP1, NLRX1, NMD3, NME1, NME1-NME2, NME2, NME3, NME7, NMI, NMRAL1, NMRAL2P, NMRK1, NMS, NMT1, NMT2, NMU, NNT, NOC2L, NOC3L, NOC4L, NOCT,
NOD1, NODAL, NOG, NOL11, NOL12, NOL3, NOL4L, NOL6, NOL7, NOL8, NOL9, NOLC1, NOM1, NOMO1, NOMO2, NOMO3, NOP10, NOP14, NOP14-AS1, NOP16, NOP53, NOP56, NOP9, NOS1AP, NOSIP,
NOTCH1, NOTCH2, NOTCH2NLA, NOTUM, NOXA1, NPAS4, NPAT, NPB, NPBWR1, NPC1, NPC2, NPDC1, NPEPL1, NPFF, NPHP3, NPHP3-ACAD11, NPHP3-AS1, NPHP4, NPIPB3, NPLOC4, NPM1, NPNT, NPPA-AS1, NPR1, NPRL2,
NPTN, NPTXR, NPY1R, NQO1, NQO2, NR0B2, NR1D1, NR1D2, NR1H2, NR1H3, NR1H4, NR1I3, NR2C1, NR2C2, NR2F1, NR2F2, NR2F6, NR4A2, NR4A3, NR5A2, NR6A1, NRAD1, NRAP, NRARP, NRAS,
NRBF2, NRBP1, NRF1, NRG2, NRGN, NRM, NRN1, NRSN1, NRSN2, NRTN, NSA2, NSD2, NSD3, NSDHL, NSF, NSFL1C, NSL1, NSMCE1, NSMCE2, NSMCE3, NSMCE4A, NSRP1, NSUN2, NSUN3, NSUN4,
NSUN5, NSUN5P1, NSUN5P2, NSUN6, NT5C, NT5C3A, NT5DC1, NT5DC2, NT5DC3, NT5M, NTAN1, NTAQ1, NTMT1, NTN4, NTNG2, NTS, NTSR2, NUAK2, NUB1, NUBP2, NUBPL, NUCKS1, NUDC, NUDCD1, NUDCD2,
NUDCD3, NUDT15, NUDT16, NUDT16L1, NUDT17, NUDT18, NUDT2, NUDT21, NUDT3, NUDT4, NUDT4B, NUDT5, NUDT6, NUDT7, NUDT8, NUF2, NUFIP2, NUGGC, NUMA1, NUMB, NUP107, NUP133, NUP153, NUP155, NUP160,
NUP188, NUP210L, NUP214, NUP37, NUP42, NUP43, NUP54, NUP58, NUP62, NUP88, NUP98, NUPR1, NUS1, NUSAP1, NUTF2, NVL, NWD1, NXF1, NXNL2, NXPH2, NXPH3, NXPH4, NXT1, NXT2, NYNRIN,
OAS1, OAS2, OAT, OAZ1, OAZ2, OAZ3, OBI1, OBSL1, OCEL1, OCIAD1, OCLN, OCRL, ODAD2, ODAD4, ODAPH, ODC1, ODF2, ODF2L, ODR4, OGA, OGDH, OGDHL, OGFOD1, OGFOD2, OGFOD3,
OGFR, OGFRL1, OGG1, OGT, OIP5, OIP5-AS1, OIT3, OLA1, OLFML1, OLFML3, OLIG1, OLMALINC, OLR1, OMA1, OPA1, OPA3, OPLAH, OPN1SW, OPN3, OPRD1, OPTC, OPTN, OR10A5, OR10G7, OR11L1,
OR1D4, OR1D5, OR2A14, OR2F1, OR2F2, OR2L13, OR2T3, OR2T34, OR4F16, OR4F21, OR4F29, OR4F3, OR4K2, OR4K5, OR4M2, OR5H15, OR5M1, OR6B1, OR6F1, OR7E156P, OR7E5P, OR8B8, OR9Q1, ORAI1, ORAI3,
ORC1, ORC2, ORC3, ORC4, ORC5, ORC6, ORM1, ORM2, ORMDL1, ORMDL2, ORMDL3, OS9, OSBP, OSBP2, OSBPL10, OSBPL11, OSBPL1A, OSBPL2, OSBPL3, OSBPL6, OSBPL8, OSBPL9, OSCP1, OSER1, OSGEP,
OSGEPL1, OSGIN1, OSGIN2, OSMR, OSR2, OST4, OSTC, OSTF1, OTC, OTOAP1, OTOP3, OTOR, OTUB1, OTUD1, OTUD4, OTUD5, OTUD6B, OTUD7B, OTULIN, OTULINL, OVOL1, OVOL2, OXCT2, OXR1, OXSM,
OXSR1, OXTR, P2RX4, P2RX7, P2RY11, P2RY2, P2RY8, P3H1, P3H2, P3H4, P4HA3, P4HB, PA2G4, PA2G4P4, PAAF1, PABIR1, PABIR3, PABPC1, PABPC1L, PABPC4, PABPN1, PACC1, PACRG, PACRGL, PACS1,
PACSIN1, PACSIN2, PACSIN3, PAF1, PAFAH1B3, PAFAH2, PAG1, PAGR1, PAH, PAICS, PAIP1, PAIP2, PAIP2B, PAK1IP1, PAK2, PAK4, PAK6, PALB2, PALM, PALMD, PALS1, PAM, PAN2, PAN3, PAN3-AS1,
PANK1, PANK2, PANK3, PANK4, PANX1, PANX2, PAOX, PAPLN, PAPOLA, PAPOLG, PAPPA, PAPSS1, PAPSS2, PAQR4, PAQR7, PARD3, PARD3B, PARD6A, PARD6B, PARD6G, PARK7, PARL, PARM1, PARP1, PARP11,
PARP16, PARP2, PARP3, PARP4, PARP6, PARPBP, PARS2, PART1, PASK, PATJ, PATL1, PATZ1, PAWR, PAX2, PAX9, PAXBP1, PAXBP1-AS1, PAXIP1, PAXX, PBK, PBLD, PBOV1, PBRM1, PBX1, PBX3,
PBX4, PBXIP1, PC, PCBD1, PCBD2, PCBP1, PCBP1-AS1, PCBP2, PCCA, PCCB, PCDH1, PCDH12, PCDH20, PCDHA1, PCDHA11, PCDHA3, PCDHA4, PCDHAC1, PCDHB11, PCDHB12, PCDHB13, PCDHB3, PCDHB6, PCDHB7, PCDHB8,
PCDHB9, PCDHGA1, PCDHGA10, PCDHGA2, PCDHGA6, PCDHGB1, PCDHGB2, PCDHGB5, PCDHGC3, PCF11, PCGF1, PCGF2, PCGF5, PCID2, PCIF1, PCK1, PCK2, PCLO, PCM1, PCMTD1, PCMTD2, PCNA, PCNA-AS1, PCNP, PCNT,
PCNX1, PCNX3, PCNX4, PCOTH, PCSK6, PCSK7, PCSK9, PCTP, PCYT1A, PCYT1B, PCYT2, PDCD10, PDCD11, PDCD2, PDCD4, PDCD6, PDCD6IP, PDCD7, PDCL, PDCL3, PDE12, PDE1A, PDE1B, PDE1C, PDE3B,
PDE4A, PDE4D, PDE4DIP, PDE5A, PDE6A, PDE6C, PDE7A, PDE8A, PDF, PDGFC, PDHB, PDHX, PDIA3, PDIK1L, PDK1, PDK2, PDK4, PDLIM3, PDLIM5, PDPR, PDS5A, PDS5B, PDSS1, PDSS2, PDX1,
PDXDC1, PDXDC2P-NPIPB14P, PDXP, PDYN, PDZD7, PDZK1, PDZRN3, PEAK3, PEBP1, PECAM1, PECR, PEDS1, PEDS1-UBE2V1, PEG10, PEG3, PELI1, PELI2, PELO, PEMT, PER1, PER2, PER3, PERP, PES1, PET100,
PET117, PEX1, PEX11B, PEX11G, PEX12, PEX13, PEX16, PEX19, PEX2, PEX26, PEX3, PEX39, PEX5, PEX5L, PEX6, PFAS, PFDN1, PFDN2, PFDN4, PFKFB1, PFKFB2, PFKFB3, PFKFB4, PFKM, PFN1,
PFN2, PGAM1, PGAM5, PGAP1, PGAP2, PGAP3, PGAP6, PGBD1, PGBD4, PGC, PGCKA1, PGD, PGGT1B, PGK1, PGLS, PGLYRP2, PGM1, PGM2L1, PGM3, PGP, PGPEP1, PGR, PGRMC2, PGS1, PHACTR1,
PHAF1, PHAX, PHB1, PHB2, PHC2, PHC3, PHETA1, PHF1, PHF10, PHF12, PHF13, PHF14, PHF19, PHF2, PHF20, PHF20L1, PHF21A, PHF3, PHF5A, PHF7, PHF8, PHGR1, PHIP, PHKB, PHKG1,
PHKG2, PHLDA1, PHLDA2, PHLDA3, PHLDB2, PHLPP1, PHOSPHO2, PHOSPHO2-KLHL23, PHPT1, PHRF1, PHTF2, PHYH, PHYHD1, PHYHIPL, PI4K2A, PI4KA, PI4KAP2, PIAS3, PIBF1, PICALM, PIERCE1, PIEZO1, PIF1, PIGA, PIGB,
PIGG, PIGH, PIGK, PIGL, PIGM, PIGO, PIGP, PIGQ, PIGS, PIGT, PIGU, PIGV, PIGW, PIGX, PIGZ, PIH1D1, PIK3AP1, PIK3C2G, PIK3C3, PIK3CA, PIK3CB, PIK3IP1, PIK3R1, PIK3R2, PIK3R3,
PIK3R4, PIKFYVE, PIM1, PIM2, PIM3, PINX1, PIP, PIP4K2A, PIP4K2B, PIP4K2C, PIP4P1, PIP5K1A, PIP5KL1, PITPNA, PITPNC1, PITPNM1, PITPNM2, PITRM1, PITX1, PITX2, PIWIL2, PIWIL3, PJA2, PJVK, PKD1,
PKD1L3, PKD1P1, PKD2, PKD2L2, PKDCC, PKIA, PKIB, PKIG, PKM, PKN2, PKN3, PKNOX1, PKNOX2, PKP1, PKP2, PKP3, PKP4, PLA2G10, PLA2G12A, PLA2G12B, PLA2G15, PLA2G2A, PLA2G2E, PLA2G2F, PLA2G4B,
PLA2G4F, PLA2G6, PLA2G7, PLA2R1, PLAA, PLAAT1, PLAAT2, PLAAT3, PLAAT5, PLAC1, PLAC8, PLAG1, PLAGL2, PLCB1, PLCB4, PLCD3, PLCD4, PLCE1, PLCG1, PLCG2, PLCXD1, PLCXD2, PLCXD3, PLD1, PLD3,
PLD6, PLEC, PLEK2, PLEKHA1, PLEKHA3, PLEKHA5, PLEKHA7, PLEKHA8, PLEKHA8P1, PLEKHB2, PLEKHF2, PLEKHG2, PLEKHG4, PLEKHG7, PLEKHH1, PLEKHH3, PLEKHJ1, PLEKHM1P1, PLEKHM3, PLEKHN1, PLEKHO1, PLEKHS1, PLG, PLGLA, PLGLB1,
PLGLB2, PLGRKT, PLIN1, PLIN2, PLIN3, PLK1, PLK2, PLK3, PLK4, PLLP, PLOD2, PLPBP, PLPP1, PLPP2, PLPP3, PLPP4, PLPP5, PLPP6, PLPPR1, PLS1, PLS3, PLSCR1, PLSCR5, PLXDC1, PLXNA2,
PLXNB1, PLXNB2, PLXNB3, PM20D2, PMAIP1, PMEL, PMEPA1, PMF1, PMF1-BGLAP, PMM2, PMPCA, PMPCB, PMS1, PMS2P2, PMS2P3, PMS2P4, PMS2P5, PMVK, PNISR, PNKD, PNLIPRP1, PNLIPRP3, PNMA1, PNMA6B, PNN,
PNO1, PNP, PNPLA1, PNPLA2, PNPLA3, PNPLA4, PNPLA7, PNPLA8, PNPT1, PNRC1, PNRC2, POC1A, POC1B, POC1B-GALNT4, POC5, POF1B, POFUT1, POFUT3, POGK, POGLUT2, POGLUT3, POGZ, POLA1, POLA2, POLB,
POLD3, POLD4, POLDIP2, POLDIP3, POLE, POLE3, POLE4, POLG, POLG2, POLH, POLI, POLK, POLM, POLQ, POLR1A, POLR1B, POLR1C, POLR1D, POLR1E, POLR1F, POLR1G, POLR2A, POLR2C, POLR2D, POLR2E,
POLR2G, POLR2H, POLR2I, POLR2J, POLR2J2, POLR2J3, POLR2J4, POLR2K, POLR2L, POLR2M, POLR3A, POLR3B, POLR3C, POLR3D, POLR3E, POLR3F, POLR3G, POLR3GL, POLR3H, POLRMT, POM121, POM121C, POM121L2, POMGNT2, POMK,
POMT1, POMZP3, PON1, PON2, POP1, POP4, POP5, POP7, POR, POT1, POTEH, POTEM, POU2F1, POU2F3, POU3F1, POU4F3, POU6F1, PPA1, PPA2, PPARD, PPARG, PPARGC1A, PPARGC1B, PPAT, PPCDC,
PPDPF, PPEF1, PPFIA1, PPFIBP1, PPHLN1, PPIA, PPIAL4A, PPIAL4C, PPIAL4D, PPIAL4E, PPIAL4F, PPIAL4G, PPIB, PPIC, PPID, PPIF, PPIG, PPIH, PPIL1, PPIL3, PPIL4, PPIL6, PPL, PPM1B, PPM1D,
PPM1G, PPM1H, PPM1K, PPM1L, PPM1N, PPME1, PPOX, PPP1CB, PPP1CC, PPP1R12A, PPP1R12B, PPP1R13L, PPP1R14D, PPP1R15A, PPP1R15B, PPP1R1A, PPP1R2, PPP1R21, PPP1R27, PPP1R35, PPP1R37, PPP1R3C, PPP1R3D, PPP1R3E, PPP1R42,
PPP1R7, PPP1R8, PPP1R9A, PPP1R9B, PPP2CA, PPP2R1A, PPP2R3A, PPP2R3B, PPP2R3C, PPP2R5A, PPP2R5B, PPP2R5C, PPP2R5E, PPP3CA, PPP3CA-DT, PPP3CB, PPP3R1, PPP4R1L, PPP4R2, PPP4R3A, PPP4R3B, PPP5C, PPP6C, PPP6R1, PPP6R3,
PPTC7, PPWD1, PQBP1, PRADC1, PRAF2, PRAG1, PRAME, PRC1, PRCC, PRCP, PRDM1, PRDM10, PRDM10-DT, PRDM13, PRDM15, PRDM4, PRDM9, PRDX1, PRDX2, PRDX3, PRDX5, PRDX6, PRELID2, PRELID3B, PREP,
PREPL, PREX1, PRG4, PRH1, PRICKLE2, PRICKLE3, PRICKLE4, PRIM2, PRIMA1, PRIMPOL, PRKAA1, PRKAA2, PRKAB1, PRKAB2, PRKACA, PRKAG1, PRKAG2, PRKAR1B, PRKAR2A, PRKAR2B, PRKCD, PRKCE, PRKCH, PRKCI, PRKDC,
PRKN, PRKRA, PRKRIP1, PRLR, PRM1, PRM3, PRMT1, PRMT2, PRMT3, PRMT5, PRMT7, PRMT9, PRND, PRNP, PRNT, PROC, PROCA1, PROCR, PRODH2, PROM2, PRORP, PRORSD1P, PROS1, PROSER1, PROSER2,
PROSER3, PROX1, PRP4K, PRPF18, PRPF19, PRPF3, PRPF31, PRPF38A, PRPF40A, PRPF40B, PRPF6, PRPH2, PRPS1, PRPSAP1, PRPSAP2, PRR11, PRR14, PRR15, PRR15L, PRR18, PRR19, PRR20A, PRR20E, PRR29, PRR34,
PRR35, PRRC1, PRRC2C, PRRG1, PRRG2, PRRG4, PRRT2, PRRT3, PRSS22, PRSS27, PRSS3, PRSS41, PRSS8, PRTG, PRUNE1, PRUNE2, PRXL2A, PRXL2B, PRXL2C, PSAP, PSAT1, PSCA, PSD, PSD3, PSEN1,
PSEN2, PSIP1, PSKH1, PSMA1, PSMA2, PSMA3, PSMA3-AS1, PSMA4, PSMA5, PSMA6, PSMA7, PSMB1, PSMB2, PSMB3, PSMB4, PSMB6, PSMB7, PSMB8, PSMC1, PSMC2, PSMC3, PSMC3IP, PSMC4, PSMC5, PSMD1,
PSMD11, PSMD12, PSMD14, PSMD2, PSMD3, PSMD4, PSMD5, PSMD7, PSMD8, PSMD9, PSME3, PSME4, PSMG1, PSMG2, PSMG3, PSPH, PSTK, PTAFR, PTAR1, PTBP1, PTBP2, PTBP3, PTCD1, PTCD2, PTCD3,
PTCH1, PTCHD1, PTCHD4, PTDSS1, PTDSS2, PTEN, PTER, PTGDR2, PTGDS, PTGER3, PTGER4, PTGES2, PTGES3, PTGIS, PTGR1, PTGR2, PTGR3, PTHLH, PTK6, PTMA, PTMS, PTOV1, PTP4A1, PTP4A2, PTPA,
PTPDC1, PTPMT1, PTPN1, PTPN11, PTPN12, PTPN13, PTPN14, PTPN18, PTPN2, PTPN21, PTPN23, PTPN3, PTPN4, PTPN9, PTPRG, PTPRH, PTPRK, PTPRN2, PTPRO, PTPRQ, PTPRS, PTPRU, PTRH1, PTRH2, PTRHD1,
PTS, PTTG1, PTTG2, PUDP, PUF60, PUM1, PUM3, PURA, PURB, PURG, PUS1, PUS10, PUS3, PUS7L, PUSL1, PVALEF, PVT1, PWP1, PWWP2A, PXDC1, PXDN, PXK, PXMP2, PXMP4, PXT1,
PXYLP1, PYCR1, PYCR2, PYCR3, PYGL, PYGO2, PYM1, PYROXD1, PYROXD2, PYY2, PZP, QARS, QDPR, QKI, QNG1, QPCT, QPCTL, QPRT, QRICH1, QRSL1, QSER1, QSOX2, QTGAL, QTMAN, QTRT1,
QTRT2, R3HCC1, R3HCC1L, R3HDM1, R3HDM2, RAB10, RAB11A, RAB11B, RAB11FIP1, RAB11FIP2, RAB12, RAB13, RAB14, RAB17, RAB18, RAB1A, RAB20, RAB21, RAB22A, RAB23, RAB25, RAB26, RAB27B, RAB28, RAB2A,
RAB2B, RAB30, RAB32, RAB33A, RAB34, RAB35, RAB39A, RAB39B, RAB3A, RAB3C, RAB3GAP1, RAB3GAP2, RAB3IP, RAB40B, RAB41, RAB43, RAB4A, RAB5A, RAB5B, RAB5C, RAB5IF, RAB6A, RAB7A, RAB8A, RABAC1,
RABEP2, RABEPK, RABGAP1, RABGEF1, RABGGTA, RABGGTB, RABIF, RABL2A, RABL2B, RABL3, RABL6, RAC1, RAC3, RACGAP1, RAD1, RAD17, RAD18, RAD21, RAD21-AS1, RAD23A, RAD23B, RAD50, RAD51, RAD51AP1, RAD51C,
RAD51D, RAD51L3-RFFL, RAD52, RAD54B, RAD9A, RAD9B, RAET1E, RAF1, RAI1, RAI14, RALA, RALB, RALBP1, RALGAPA1, RALGAPA2, RALGAPB, RALGDS, RALGPS2, RALY, RAMP1, RAN, RANBP1, RANBP10, RANBP17, RANBP2,
RANBP3L, RANBP9, RANGAP1, RAP1B, RAP1GAP, RAP1GAP2, RAP1GDS1, RAP2A, RAP2B, RAPGEF1, RAPGEF3, RAPGEF5, RAPGEF6, RAPGEFL1, RAPH1, RARA, RARB, RARG, RARS1, RARS2, RASA1, RASA4CP, RASAL2, RASEF, RASGEF1A,
RASGEF1B, RASGRP3, RASIP1, RASL10B, RASL11B, RASSF10, RASSF3, RASSF4, RASSF6, RASSF8, RASSF9, RAVER1, RAVER2, RB1, RB1CC1, RBBP4, RBBP5, RBBP6, RBBP7, RBBP8NL, RBCK1, RBFA, RBFOX2, RBIS, RBL1,
RBL2, RBM12, RBM12B, RBM12B-AS1, RBM14, RBM14-RBM4, RBM15, RBM15B, RBM17, RBM18, RBM19, RBM22, RBM25, RBM26, RBM26-AS1, RBM27, RBM28, RBM3, RBM33, RBM34, RBM39, RBM4, RBM41, RBM43, RBM45,
RBM47, RBM48, RBM4B, RBM5, RBM7, RBM8A, RBMS1, RBMS2, RBMXL1, RBP2, RBP4, RBP5, RBPJ, RBPMS, RBSN, RBX1, RC3H2, RCAN3, RCAN3AS, RCBTB1, RCBTB2, RCC1, RCC1L, RCC2, RCE1,
RCHY1, RCL1, RCN1, RCOR1, RCOR3, RDH10, RDH11, RDH13, RDH14, RDH16, RDH5, RDX, RECQL, RECQL4, REEP2, REEP3, REEP4, REEP5, REL, RELA, RELL2, RELT, REP15, REPIN1, REPS1,
REPS2, RER1, RERE, REREP3, RERG, RESF1, REST, RETREG1, RETREG2, RETREG3, RETSAT, REV1, REV3L, REX1BD, REXO1, REXO1L1P, REXO1L2P, REXO2, REXO4, RFC1, RFC2, RFC3, RFC4, RFC5, RFESD,
RFFL, RFK, RFLNB, RFNG, RFPL1S, RFTN2, RFX1, RFX2, RFX3, RFX5, RFX8, RFXAP, RGL1, RGL2, RGMA, RGMB, RGP1, RGPD2, RGPD5, RGPD6, RGPD8, RGS16, RGS22, RGS5, RGS6,
RGS9, RHBDD1, RHBDD2, RHBDD3, RHBDF1, RHBDF2, RHBDL2, RHBG, RHCG, RHEB, RHEBL1, RHNO1, RHOA, RHOB, RHOBTB2, RHOBTB3, RHOC, RHOD, RHOF, RHOH, RHOJ, RHOQ, RHOT1, RHOT2, RHOV,
RHPN1, RHPN1-AS1, RIBC1, RIBC2, RIC8B, RICTOR, RIDA, RIF1, RIGI, RIIAD1, RILP, RIMOC1, RIN1, RIN2, RINT1, RIOK1, RIOK2, RIOK3, RIOX1, RIPK1, RIPK2, RIPK4, RIPOR1, RIPPLY1, RIT1,
RITA1, RLF, RLIG1, RLIM, RMDN3, RMI1, RMI2, RMND1, RMND5A, RMND5B, RMP64, RMRP, RMST, RNASE2, RNASE4, RNASE6, RNASE7, RNASE8, RNASEH1, RNASEH2B, RNASEK, RNASEK-C17orf49, RNASET2, RND1, RND2,
RND3, RNF10, RNF103, RNF103-CHMP3, RNF11, RNF111, RNF113B, RNF114, RNF115, RNF121, RNF122, RNF123, RNF125, RNF126, RNF128, RNF13, RNF130, RNF135, RNF138, RNF138P1, RNF139, RNF141, RNF144A, RNF144B, RNF145,
RNF146, RNF149, RNF150, RNF152, RNF157, RNF166, RNF167, RNF168, RNF169, RNF170, RNF181, RNF185, RNF186, RNF19A, RNF19B, RNF2, RNF207, RNF213, RNF214, RNF216, RNF216P1, RNF217-AS1, RNF220, RNF222, RNF223,
RNF224, RNF24, RNF26, RNF32, RNF32-DT, RNF34, RNF38, RNF39, RNF4, RNF40, RNF41, RNF43, RNF44, RNF5P1, RNF6, RNF7, RNFT2, RNMT, RNPS1, RNU11, RNU12, RNU4ATAC, RNU5F-1, RNU6ATAC, RO60,
ROBO4, ROCK1, ROCK1P1, ROCK2, ROGDI, ROPN1B, ROR1, ROR2, RORA, RORC, ROS1, RP1L1, RP9, RPA1, RPAIN, RPAP1, RPAP3, RPE, RPF1, RPGR, RPGRIP1L, RPH3AL, RPIA, RPL10, RPL10A,
RPL11, RPL12, RPL13, RPL13A, RPL13AP20, RPL13AP5, RPL14, RPL15, RPL17, RPL17-C18orf32, RPL18, RPL18A, RPL19, RPL19P12, RPL21, RPL21P28, RPL22, RPL22L1, RPL23, RPL23A, RPL23AP32, RPL23AP53, RPL23AP7, RPL23AP82, RPL24,
RPL26, RPL26L1, RPL27, RPL27A, RPL29, RPL3, RPL31, RPL32, RPL32P3, RPL34, RPL35, RPL35A, RPL36, RPL36AL, RPL37, RPL37A, RPL38, RPL39L, RPL4, RPL41, RPL5, RPL6, RPL7, RPL7A, RPL7L1,
RPL8, RPL9, RPLP0, RPLP0P2, RPLP1, RPLP2, RPN1, RPN2, RPP14, RPP25L, RPP30, RPP38, RPP38-DT, RPP40, RPPH1, RPRD1B, RPRD2, RPS10, RPS10-NUDT3, RPS11, RPS12, RPS13, RPS14, RPS15, RPS15A,
RPS16, RPS17, RPS19, RPS19BP1, RPS20, RPS21, RPS24, RPS25, RPS26, RPS26P11, RPS27, RPS27A, RPS27L, RPS28, RPS29, RPS3, RPS3A, RPS5, RPS6, RPS6KA3, RPS6KA5, RPS6KA6, RPS6KB1, RPS6KB2, RPS7,
RPS8, RPSA, RPSA2, RPTOR, RPUSD2, RPUSD4, RRAGA, RRAGB, RRAS, RRBP1, RREB1, RRM1, RRM2B, RRN3P3, RRP1, RRP12, RRP15, RRP1B, RRP36, RRP7A, RRP8, RRP9, RRS1, RSAD1, RSBN1,
RSBN1L, RSF1, RSL1D1, RSL24D1, RSPH1, RSPH14, RSPH3, RSPH6A, RSRC1, RSRC2, RSRP1, RSU1, RTBDN, RTCB, RTEL1, RTEL1-TNFRSF6B, RTF2, RTKN, RTL10, RTL8C, RTN2, RTN3, RTN4, RTN4IP1, RTRAF,
RTTN, RUBCN, RUFY1, RUFY2, RUMY1, RUMY2, RUMY4, RUNDC1, RUNDC3A, RUNDC3B, RUNX1-IT1, RUNX2, RUSC1-AS1, RUSC2, RUSF1, RUVBL1, RUVBL2, RWDD1, RWDD2A, RWDD3, RWDD4, RXFP3, RXFP4, RXRA, RYBP,
RYK, S100A1, S100A10, S100A11, S100A13, S100A16, S100A2, S100A4, S100A6, S100A9, S100P, S100PBP, S1PR3, SAA4, SAAL1, SAC3D1, SACK1A, SACK1B, SACK1D, SACK1E, SACK1G, SACK1H, SACM1L, SAE1, SAFB,
SAFB2, SAMD10, SAMD11, SAMD14, SAMD15, SAMD4A, SAMD4B, SAMD8, SAMD9L, SAMHD1, SAMM50, SAMTOR, SAP18, SAP30, SAP30L, SAPCD2, SAR1A, SAR1B, SARAF, SARDH, SARM1, SARNP, SARS1, SARS2, SART1
